microRNA set: OBFC2A
Species: Homo sapiens
Database: miEAA, NPInter mature

microRNAs (1):
hsa-miR-26a-2-3p
